# PMC10363146-41598 2023 38681 MOESM1 ESM.pdf-373-TTF1 TTF1

Organism: Homo sapiens
Source: Enrichr library Rummagene transcription factors
Set type: gene sets mined from supplementary tables of open-access papers
Resource: https://rummagene.com/

Genes (31):
- AKAP5 (A-kinase anchoring protein 5)
- ART5 (ADP-ribosyltransferase 5)
- BST1 (bone marrow stromal cell antigen 1)
- CD44 (CD44 molecule (IN blood group))
- COL1A1 (collagen type I alpha 1 chain)
- DLX2 (distal-less homeobox 2)
- ERI1 (exoribonuclease 1)
- ERICH1 (glutamate rich 1)
- FOXO3 (forkhead box O3)
- HIP1 (huntingtin interacting protein 1)
- IL10RB (interleukin 10 receptor subunit beta)
- KRTAP1-1 (keratin associated protein 1-1)
- KRTAP1-3 (keratin associated protein 1-3)
- KRTAP1-4 (keratin associated protein 1-4)
- KRTAP1-5 (keratin associated protein 1-5)
- KRTAP5-4 (keratin associated protein 5-4)
- LSAMP (limbic system associated membrane protein)
- LTBP4 (latent transforming growth factor beta binding protein 4)
- MAK (male germ cell associated kinase)
- POMK (protein O-mannose kinase)
- PPP1R16B (protein phosphatase 1 regulatory subunit 16B)
- PRSS35 (serine protease 35)
- R3HCC1L (R3H domain and coiled-coil containing 1 like)
- TLNRD1 (talin rod domain containing 1)
- TM6SF1 (transmembrane 6 superfamily member 1)
- TMEM200B (transmembrane protein 200B)
- ZNG1A (Zn regulated GTPase metalloprotein activator 1A)
- ZNG1B (Zn regulated GTPase metalloprotein activator 1B)
- ZNG1C (Zn regulated GTPase metalloprotein activator 1C)
- ZNG1E (Zn regulated GTPase metalloprotein activator 1E)
- ZNG1F (Zn regulated GTPase metalloprotein activator 1F)

Study: PMC10363146
